4-hydroxysphinganine ceramide fatty acyl 2-hydroxylase activity
Homo sapiens, Gene Ontology annotations

Catalysis of the reaction: an N-(1,2 saturated acyl)-(4R)-hydroxysphinganine + 2 Fe(II)-[cytochrome b5] + 2 H+ + O2 = an N-(2R-hydroxyacyl)-4R-hydroxysphinganine + 2 Fe(III)-[cytochrome b5] + H2O.

Identifier: GO:0120521
Parent terms: is a fatty acid 2-hydroxylase activity
Aspect: molecular function
Evidence codes: IDA direct assay

Genes annotated directly (1):
- FA2H (fatty acid 2-hydroxylase): enables, IDA PMID:22517924
